Organism: Homo sapiens
Source: miEAA, miRWalk GO mature

microRNAs (12):
- hsa-let-7a-5p
- hsa-let-7b-5p
- hsa-let-7e-5p
- hsa-miR-16-5p
- hsa-miR-192-5p
- hsa-miR-19b-1-5p
- hsa-miR-20a-3p
- hsa-miR-26b-5p
- hsa-miR-30a-5p
- hsa-miR-30e-5p
- hsa-miR-335-5p
- hsa-miR-7-5p

microRNA set: GO0051603 proteolysis involved in cellular protein catabolic process
